Disease: Advanced Head and Neck Squamous Cell Carcinoma
Species: Homo sapiens
Database: DisGeNET, all sources
UMLS: C4528408
Class: Neoplastic Process

Score below 0.1, mostly text-mined (17):
- EGFR (epidermal growth factor receptor)
- ERCC1 (ERCC excision repair 1, endonuclease non-catalytic subunit)
- TP53 (tumor protein p53)
- CD44 (CD44 molecule (IN blood group))
- CDKN2A (cyclin dependent kinase inhibitor 2A)
- CCN2 (cellular communication network factor 2)
- MET (MET proto-oncogene, receptor tyrosine kinase)
- NBN (nibrin)
- SCLC1 (small cell cancer of the lung)
- TRIM24 (tripartite motif containing 24)
- SMUG1 (single-strand-selective monofunctional uracil-DNA glycosylase 1)
- NLRP2 (NLR family pyrin domain containing 2)
- RAB25 (RAB25, member RAS oncogene family)
- COL18A1 (collagen type XVIII alpha 1 chain)
- MIR155 (microRNA 155)
- MIR200B (microRNA 200b)
- H3P10 (H3 histone pseudogene 10)
